# STB2

Organism: Saccharomyces cerevisiae
Source: YeastEnrichr library PPI Hubs BioGRID 2018
Set type: interaction partners of the named gene

Genes (76):
ARR1 ATG11 ATP7 BBP1 BLI1 BTT1 CCM1 CHM7 CTF19 CTR9 DAD2 DHH1 DIA4 DSC3 DYN1 EAF6 EBP2 END3 ENT2 EUC1 FRT1 FRT2 GYP5 HDA2 HMT1
ISW1 IVY1 KAR3 KIN3 KOG1 KSP1 LAA1 MAD1 MCK1 MPP10 MPS2 MPS3 MRC1 MRPL50 MUM2 NAB2 NNK1 NSE5 NUF2 PRK1 PSP1 PUF3 RCF1 REC107 RSM22
RTF1 SCC2 SEC22 SET2 SGF29 SHE9 SIN3 SKN7 SKS1 SMY1 SNF2 SNF7 SNX4 SPC25 SPO21 SSO1 STB2 STE20 VAB2 VAM7 VPS20 VPS53 VTS1 YAP6 YAP7
YTA6
